Organism: Xenopus tropicalis
Source: Gene Ontology annotations
Aspect: biological process
Evidence codes: IBA biological aspect of ancestor

Genes annotated directly: involved in, IBA (5):
st6gal2, st6gal1, st3gal2, st3gal8, st3gal1

GO term: sialylation
The covalent attachment of sialic acid to a substrate molecule.
Identifier: GO:0097503
Parent terms: is a macromolecule modification
